GO term: DNA topoisomerase type I (single strand cut, ATP-independent) activity
Species: Candida tropicalis MYA-3404
Database: Gene Ontology annotations
Description: Catalysis of a DNA topological transformation by transiently cleaving one DNA strand at a time to allow passage of another strand; changes the linking number by +1 per catalytic cycle.
Identifier: GO:0003917
Synonyms: type I DNA topoisomerase activity; type I topoisomerase activity
Parent terms: is a DNA topoisomerase activity
Aspect: molecular function
Evidence codes: IEA electronic annotation

Genes annotated directly (2):
- CTRG_02493 (DNA topoisomerase 3): enables, IEA
- TOP1 (DNA topoisomerase 1): enables, IEA
